Organism: Homo sapiens
Source: Orphanet rare diseases and associated genes

Associated genes (1):
- LARS1 (leucyl-tRNA synthetase 1): disease-causing germline mutation(s), PMID:22607940

Disease: Acute infantile liver failure-multisystemic involvement syndrome
A rare genetic parenchymal hepatic disease characterized by acute liver failure, that occurs in the first year of life, which manifests with failure to thrive, hypotonia, moderate global developmental delay, seizures, abnormal liver function tests, microcytic anemia and elevated serum lactate. Other associated features include hepatosteatosis and fibrosis, abnormal brain morphology, and renal tubulopathy. Minor illnesses can exacerbate deterioration of liver failure.
Identifier: ORPHA:370088
Parent terms: is a Genetic parenchymatous liver disease; is a Rare parenchymal liver disease
